# morphine receptor activity

Organism: Mus musculus
Source: Gene Ontology annotations
Aspect: molecular function
Evidence codes: IBA biological aspect of ancestor; ISO sequence orthology; ISS sequence or structural similarity

Combining with morphine (17-methyl-7,8-didehydro-4,5alpha-epoxymorphinan-3,6alpha-diol), and transmitting the signal across the membrane by activating an associated G-protein.

Genes annotated directly (1):
- Oprm1 (opioid receptor, mu 1): enables, ISS; IBA; ISO

Identifier: GO:0038047
Parent terms: is a G protein-coupled opioid receptor activity
